Organism: Mus musculus
Source: Mouse Genome Informatics, Mammalian Phenotype annotations of single-gene genotypes

Genes whose perturbation gives this phenotype (13):
- Cd59a (CD59a antigen): Cd59a<tm1Bpm>/Cd59a<tm1Bpm> PMID:15331407
- Dcn (decorin): Dcn<tm1Ioz>/Dcn<tm1Ioz> PMID:11891213
- Glis2 (GLIS family zinc finger 2): Glis2<tm1Tre>/Glis2<tm1Tre> PMID:17618285; Glis2<tm1Amj>/Glis2<tm1Amj> PMID:18227149
- Hells (helicase, lymphoid specific): Hells<tm1Kmu>/Hells<tm1Kmu> PMID:11325543
- Hmox1 (heme oxygenase 1): Hmox1<tm1Poss>/Hmox1<tm1Poss> PMID:10807584
- Lrrk2 (leucine-rich repeat kinase 2): Lrrk2<tm2.1Shn>/Lrrk2<tm2.1Shn> PMID:20457918
- Mafb (MAF bZIP transcription factor B): Mafb<tm1Jeng>/Mafb<tm1Jeng> PMID:16847325
- Mocos (molybdenum cofactor sulfurase): Mocos<em2(IMPC)Ics>/Mocos<em2(IMPC)Ics> PMID:35372998
- Nos3 (nitric oxide synthase 3, endothelial cell): Nos3<tm1Unc>/Nos3<tm1Unc> PMID:17200185
- Pkhd1 (polycystic kidney and hepatic disease 1): Pkhd1<tm1Gwu>/Pkhd1<tm1Gwu> PMID:20875407
- Rrm2b (ribonucleotide reductase M2 B (TP53 inducible)): Rrm2b<Gt(OST85254)Lex>/Rrm2b<Gt(OST85254)Lex> PMID:15723268
- Tfap2b (transcription factor AP-2 beta): Tfap2b<tm1Rbu>/Tfap2b<tm1Rbu> PMID:9271117
- Trpv5 (transient receptor potential cation channel, subfamily V, member 5): Trpv5<Hcalc1>/Trpv5<+> PMID:23383183; Trpv5<Hcalc1>/Trpv5<Hcalc1> PMID:23383183

Phenotype: increased renal tubule apoptosis
increase in the number of renal tubule cells undergoing programmed cell death
Identifier: MP:0004153
Parent terms: is a increased kidney apoptosis
